Factor: SRSF7 (serine and arginine rich splicing factor 7) (part 3 of 4)
Species: Homo sapiens
Database: GTRD 20.06
Method: at least one ChIP-seq meta-cluster of the factor in the promoter, -1000 to +100 bp from the transcription start site

Bound genes, continued:
ANKRD54, MLKL, ANKHD1-DT, PAX2, PTOV1, DYRK3, VARS2, PDLIM4, AL020996.1, KIF9, LMF1, ARL4A, FOXN3, H2AC8, CENPT, IRX1, RETREG2, JMJD4, VLDLR-AS1, MMAB, IRX5, POPDC1, ZNF780B, ACBD7, DHH-AS1,
DIS3L, CEP44, AGGF1, PHF5A, NET1, AC015813.1, TRAPPC2L, MIR4456, ATE1, LLGL1, RNF115, COG5, BST2, SH3BP2, HSPA1B, CHCHD5, NPM2, NEDD8, TTC33, BSX, IFI35, ATL2, QPCTL, OSBPL7, SKIC2,
LAMP2, RARS2, FOXD3-AS1, RNF135, ZFYVE21, GEMIN4, C6orf52, RNPEPL1, USP39, ENSG00000265028, SULT1A2, CTBP1-DT, AP3D1, CDK5RAP3, DPCD, BYSL, EXTL3, SAMD4B, E2F7, CYFIP2, GCA, TNFRSF14, APEX1, SPTAN1, ENPP7,
PTRH1, ASPHD1, IKZF3, MNX1, AP5B1, ICAM5, GTF2H5, SELENOOLP, WSCD1, CCDC13, PCDHGA8, RAB8A, ENSG00000270681, AC027682.3, MDFIC, B4GALT5, SET, CLPP, LAS1L, HSD11B1L, ENSG00000249494, GARIN5A, CCDC183, SLC35E1, ENSG00000244720,
RAB3GAP2, SMYD4, PYCARD, CDK11A, TMEM131L, ENSG00000236200, THAP8, SNAP25-AS1, ENSG00000258411, ENSG00000256566, SRSF9, BTBD1, MAST3, MED29, RING1, ENSG00000279689, MIR5088, TMEM87A, AFMID, PIP5KL1, DCUN1D2, HOXB6, BAP1, CPTP, CAV2,
ACBD3, CDK6, NUP54, RPL35A, BUD23, PIKFYVE, ENSG00000225028, CPXM1, ERVH48-1, TSR3, SYT8, AL034548.1, C11orf98, ACO2, ERCC6, ALG6, SMARCD3, ENSG00000259529, AHSA2P, MT1M, ZNF213-AS1, CCN1, DOCK4, URB1, ATP5F1E,
SLC30A6, ENSG00000239332, SELENOH, PCYT2, SLC25A51P4, ATP6V1B1-AS1, MDM4, SACM1L, EZH2, KCNIP3, VRK3, SNORA26, SRSF6, LITATS1, VPS18, ELMOD3, TMEM256, GNE, AC092535.4, AC055811.3, LINC01252, ENSG00000272086, TMEM258, CDK12, FANCI,
AJUBA, CCDC42, MIR933, SUCLG2-DT, PPM1B, FGF13, ENSG00000225205, H2AC6, MED15, TMEM165, PLA2G6, ANKRD13D, LOC107984948, ATG4C, HIVEP2, TAF6L, MCL1, NR2F1, HSPD1, FAM219B, ENSG00000231568, MNX1-AS2, COL9A3, SNORD43, ARHGEF40,
ENSG00000239911, CALCR, SH3BP4, PSMD9, CD63, PDIK1L, AL513320.1, KRTAP5-AS1, CLASRP, RPS3, EP300, KRABD3, ENSG00000279065, CHD5, HPS4, FER1L4, OSBP2, MYLK3, RPL26, TTC36-AS1, TOP2A, KLHDC1, MARCKS, MT-TL1, ERN2,
VTRNA1-1, TNK1, COLGALT1, RNF111, MIR4690, ENSG00000264070, AL023803.3, ZBTB38, FAAP20, RTF2, HMGCL, SENP5, BLVRA, HNRNPDL, LOC105371574, HOXA9, RANBP10, C5orf52, CCNG2, MYO1C, LARGE1-AS1, MYL9, FIZ1, ZNF597, SHF,
FBLN1, ZNF770, MIF, COASY, JSRP1, KRAS, DNM1, SORD, EPN2-AS1, ENSG00000280211, PGAP2, AIRIM, TUFM, NUBP2, TMEM114, AC091212.1, AC113194.1, ENSG00000181741, WTAP, ENSG00000237980, BUD13-DT, LOC100419847, LRRC8C, LCLAT1, PTPN18,
CCBE1, AL031848.1, PSMB7, ARMC3, SPAG7, ENSG00000164616, CLN8, C1QTNF12, AC103724.3, RPLP2, NPHP3, PTK2, RPLP0, SAMD5, COX19, LGR4, GLDC, ODC1, DDIT4, MEA1, TMEM163, NONO, CBLL1, ENSG00000267278, CRYZ,
GPC1, KRT10-AS1, C7orf25, NUP62, USP10, RALGAPA1, AC135048.3, AC015802.4, DTWD1, SATB2-AS1, ANP32E, RPL10L, ZNF436-AS1, ENAH, ZBTB16, GDI2, HSBP1, CTDNEP1, ENSG00000261429, TMEM204, POR, SVIL, RPGRIP1, LBX2-AS1, ZBTB11,
ST3GAL3, MINCR, ERMP1, SRCAP, SESN2, AP001432.1, IFNAR2, ATP5MG, TMEM198, AP001107.2, SOX30, TMEM275, ANXA9, KCNC3, ENSG00000278966, SNHG1, UXT-AS1, PPP4R1, PPAN, ARFGAP2, PHGR1, HDIP1, THUMPD2, METTL25B, MRPL33,
PTH1R, AC003043.1, DLX6, HCN3, AKAP1, AL136360.2, FBXO28, RPN1, HSPA1A, LINC03235, WDR90, ENSG00000278928, ZNF548, SCAND1, FANK1, ABCB10, ZNF101, ZNF394, SLC1A5, GUF1, ENSG00000214265, MOSMO, ABCC6, TCF21, ENSG00000203706,
MARK4, RNF157, ZNF37A, GRIP2, MIGA2, SLMAP, LOC107985020, RSRC1, AC010618.2, BCKDK, DHPS, LINC02280, COMMD7, CCND1, KAZALD1-DT, ABI3, NCK2, PTPRS, ANKRD45, ECH1, AHDC1, ENSG00000231684, PIP4K2C, SIRAL2, WNT6,
CITED4, CHEK1, CC2D1A, ZNF706, NIFK, AP1B1, GSDMD, POLE3, DSN1, ELOVL1, TMEM167B-DT, POLR1C, PSMD8, AP002807.1, NENF, MIR4728, MIR661, MIR3663, CNOT12, ENSG00000158169, ARHGAP23, ZNF407-AS1, GFRA1, RPS10P26, RIN3,
COXFA4, EPHB4, RASSF4, ENSG00000272663, PPP1R37, RNPC3-DT, FEV, SRXN1, SRGAP3, ARMC5, NOP56, ENSG00000282728, KCNA1, SVBP, IRF9, ZC3H12A, ZNF165, KPNA1, PIWIL4-AS1, LSM6, ZNF786, RNU6-346P, GABBR1, GGT1, CERS6,
ARID4A, ENSG00000229299, MBD2, RHBDF2, DTX3L, SZRD1, AC079610.1, RNF103-CHMP3, AL449266.1, SLC35A5, TCF7, CBX2, AL137856.1, PNPLA6, LOC124900193, ENSG00000228043, CHMP2A, FAM81A, HOXD3, NF2, ANXA4, DVL2, ENSG00000184220, ACP1, TMED2,
ACIN1, UBE2M, ENSG00000273004, THBS1, TPBGL, STMND1, COL4A4, HEY1, NUP210, MMD, RHBDL3, AC044849.1, Z95114.4, FBXW8, AC018761.4, DNAH7, THAP5, ADORA2B, EEF1D, LENG8, FNBP4, INPP1, ELOC, SGF29, PNPO,
NF1, ANXA2R-AS1, HECTD2, RGL2, LIN9, ZEB1, CD81, TESMIN, MT-TF, LOC124904965, TIRAP-AS1, IFT140, SMIM5, EVA1A, CNEP1R1, PRODH2, ENSG00000280607, BMP2K, PHF23, LSM10, NUB1, HECW1, GPR146, MIR6771, LRRC8E,
IQGAP2, NUP50, NAPRT, SMARCA5, AKAP1-DT, SATB2, BCLAF1, NDST1, AMN1-AS1, IVNS1ABP, ENSG00000273724, NFIB, VEGFA, CYTH2, COMMD4, CSTF3-DT, CEP57, GTSE1-DT, CDIPT, GTF2IRD1, MICAL1, P3H1, ENSG00000270558, SEPTIN11, ATAD3A,
HMGA2, AL360270.3, PCGF3-AS2, SGTB, RBFA, RNASEH1, ZMPSTE24, ALDH2, MIR4258, TTC34, PICK1, TMEM129, IPMK, BHLHE40, IRAK1, SCARF1, SCAANT1, ZNF696, AL513304.1, ENSG00000259319, ENSG00000280916, TMEM150C, GALNT3, LMNB1, ENSG00000261226,
PDCD5, SLC2A10, CRY1, ENSG00000271180, CDC42, TRIP12, UTRN, DDX54, AC010735.2, ENSG00000228755, GAR1-DT, GAB1, PTEN, ARL8A, CPSF3, KLHL12, SELENOV, CHTF8, KCNS2, CCNG1, PAEP, AMBRA1, LRP10, CD274, RNLS,
CSGALNACT2-DT, DDX17, AP5S1, OR7E14P, MPHOSPH8, ZNF500, RBPJ, GLS2, ENSG00000256966, EXOC6B, COPS5, HAUS5, TRAPPC2, AL117335.1, XKR7, RPS13P4, CAPN10, MGAT1, TEAD3, AGL, NT5C3B, EML2, GTF3C2, ENSG00000225806, DNAJC25,
ZNF441, ENSG00000234509, ENSG00000272192, ENSG00000237854, KIDINS220, OTULIN-DT, RNF227, MPHOSPH10, SCMH1, PHLDA1, USP34-DT, TUBB2A, MEN1, ENSG00000167774, PCOLCE2, SUPT20H, APEH, ZFAND4, PRKG1-AS1, ACAA2, TEDC1, SLAIN1, DALRD3, SHROOM1, ZYX,
MYG1, HENMT1, SCYL2, NPHP4, FREY1, ZNF219, SH3BGRL3, MMACHC, CYP4V2, EEF1E1, MAPK12, POLR3GL, TRIB1, TMEM131, NXPH4, CPT2, AL031674.1, MIR141, RNA5SP18, AC111182.1, COPZ2, OTUD3, PTGES2, NUDCD1, MISFA,
ENSG00000283430, KATNIP, DGKE, ELF1, VCPIP1, ENSG00000235790, SERPINB1, WDR17, LINC01511, CDC25C, AL732437.1, GGA3, CKAP2-DT, ENSG00000229204, CCDC112, KIRREL3, AOPEP, ENSG00000167807, NSD2, ENSG00000250634, PPP1R13L, NOXA1, PGLS-DT, CYS1, TM2D2,
DYNLT3, TOPBP1, INPP5K, ENSG00000279861, AC018552.3, FAM86C1P, AP1S2, SNORD59A, NDUFB7, AL121790.2, MPPED2, CLIC5, PLD3, ENSG00000182257, ENSG00000249249, NFE2L1-DT, ABLIM3, RPL36AP38, ENSG00000272562, ST13, HDDC3, ZNF367, ZNF280C, AC021188.1, ASB1,
DMTF1, ILF3-DT, ZBED11, TNFSF12-TNFSF13, MCRS1, CALHM3, PKD1L1-AS1, EID2B, ENSG00000273084, ENSG00000230658, KIAA1614, LHFPL2, CLOCK, GCNT1, GLT8D2, ENSG00000259349, SHLD2, TADA3, AC013726.1, ENSG00000272502, ENSG00000188185, LRRC59, SEMA4G, PYCR2, DIP2B,
MORF4L2, AC008438.2, UBL3, RCBTB2, LINC02323, KRT18, TM2D1, ENSG00000168746, LOC105378933, MT1IP, SERGEF, CORO2A, KLHL42, RERE, POLR2E, NIPSNAP1, CCDC62, RAB12, AC127496.5, ENSG00000256594, BECN1, TRIM32, CDC23, ADIPOR2, BCL2,
STIL, AL360181.1, NUPR1, UBE2F, ENSG00000269961, AC005229.4, PPP1R35, ERLEC1, FUS, ZNF695, SAP30L, MEST, ALDH3B1, KDM5A, NMT1, TXNL1, ITGB2, AC004895.1, DDHD1, CENPO, HAUS6, NPNT, SNRPA1-DT, CASTOR3P, GDF5,
CEP120, ELMOD2, CRACD, CDIP1, PRMT1, RNU6-1138P, LENG8-AS1, PTTG1IP, RBM11, THSD7A, ZFP41, GNAI1, ENSG00000150526, SRSF5, FHL1P1, GRINA, CHN1, PRM3, NEURL2, ENSG00000279142, TBX6, ACAA1, ENSG00000246560, CNDP2, MIR762HG,
GNA12, ZNF26, SMAD5, CCT5, PROM2, KRT15, ENSG00000269019, FERMT3, CENPH, ADSS1, DNAJB2, MICALL2, CETN3, AC003070.1, PIH1D1, GABARAPL1, EIF4A2, ENSG00000259461, HTD2, CARMIL2, PC, PALS2, AC100791.3, STARD6, DPY19L4,
KNOP1, ZNF385A, AC093503.1, ENSG00000263293, UBR4, TRAPPC4, ENSG00000250770, LRRC46, ENSG00000231467, SPATA7, MRPS35, MIR4733, ZSCAN32, TULP2, SNRNP27, ATP13A4, RABGEF1, AC008060.4, ENSG00000272384, GFER, GSS, ARPIN-AP3S2, E2F8, ENSG00000254929, UBE2Q2,
SYCP2, QKI, POLH, TMEM215, FIS1, MMP14, GSTM3, BRD3, ANO10, MRFAP1L2, CNPY2, GPR4, COL4A2, GZMB, MIR199B, GDF9, ENKD1, MAN1B1, HAUS7, ENSG00000253618, CCDC106, ENSG00000280186, SP4, RSPH3, ZNF420,
TTYH3, AC243965.2, DNAJA2-DT, YAF2, FARP1, PCSK2, SLC39A11, IFT20, DYSF, DCUN1D1, ENPP1, PSMD11, ATP6V0A4, LOC101928401, AC242426.3, COPZ1, RNF208, LINC01523, NTAN1, FABP5P3, UBA1, AL596094.1, MFN1, AC009061.1, SRCIN1,
ELOVL7, HSPG2, HSP90AA1, AC004771.3, METTL23, ENSG00000271181, RHCG, GAA, ENSG00000226747, NEDD8-MDP1, TTC17, GDAP2, GTPBP8, RHOB, CMYA5, DUT-AS1, MOSPD1, ATP6V1H, KBTBD11-OT1, COPS8-DT, AC009065.5, MATCAP2, CHD6, RASL10B, ETV5,
PPP2R3A, NPTX1, ENSG00000270727, PPM1K-DT, PHYHD1, RARRES2P9, IGLC2, DMXL1, PIK3C2B, LHX2, ASB16-AS1, PTPN21, UBQLN1, MAP1LC3B, GCLC, GOT2, ACSS3, ENSG00000270604, AKAP19, RPL23, SETD9, PGAP6, CSF3, ZNF426-DT, ZNF862,
PTPRN2, SLC6A15, SLC4A2, RPP40, PHOSPHO2, GNB5, AC127496.6, NPAS2, RSPH1, RPUSD2, CNIH3, PIGL, SINHCAF, LOC124900275, AC112907.1, TRIM24, CLN6, ACCS, NUCLEOLIN, HHAT, CTSK, CASP9, OGFR, ZRANB3, AC009118.2,
PLAAT5, CAPS2, B2M, RITA1, CHILL1, SELENOO, MIR4449, ITPRID1, OVOL1, IQCB1, LCN6, RNU4ATAC, FAM21EP, ASF1B, GPR160, C19orf53, MRPL2, PDZD9, PFKFB3-AS1, C11orf91, RPL9P3, WDR24, ZKSCAN2-DT, CSNK1G2-AS1, MORC2,
ATF7IP2, ENSG00000280138, ENSG00000272721, CDC20, CHMP4C, BRME1, MIR137HG, CALU, SLC2A11, POFUT3, PRKCA, CCDC187, RAB4A-AS1, MIR4674, TEPSIN, HIPK2, EXOSC3, ENSG00000267417, WDR45, RBM4B, RIMS3, ENSG00000225173, FAN1, IRF7, SMIM26,
GPATCH11, AC114488.3, HIVEP1, ACADSB, ARV1, DPEP1, ZNF516-DT, CLPB, MPPED1, CDKN1B, WIZ, TNS1, RASSF10, FGFR2, RPS3P3, DGKZ, GPT, SNX1, CEP95, ENSG00000280351, RHOF, THUMPD3, YWHAE, SNORA50D, RN7SKP32,
TFAP2E-AS1, TSC22D1-AS1, RNF168, EIF3B, HAAO, SPOPL, PHLPP2, DHX38, AC133552.5, FANCF, DNAJC25-GNG10, SHANK2, NPC2, KMT2A, ENSG00000228242, RN7SKP297, ZNF304, SIPA1L3, BAG1, PLEKHA2, DOLK, RWDD2B, DGUOK-AS1, UBALD2, B4GALNT4,
USP36, LINC02026, CWF19L1, TMED10, ENSG00000275948, KIF26B, ZNF571, NSFL1C, LRRC3, AC138811.1, DHTKD1, NECAB2, ENSG00000250600, KAT6B, HIPK3, ZNF143, RASSF5, H3C12, AANAT, ABCA1, RSL24D1, KHK, RPP30, CPEB2-DT, SKIC8,
PKDCC, CETN3-AS1, ENSG00000260521, AQP3, SHKBP1, ENSG00000259685, ZCRB1, MAPK10, REXO4, SLC16A1, PLXNB1, ATG9B, DNPEP-AS1, MKS1, RNF7, URB2, KGD4, SPATA41, SRPRB, PRKDC, AC025280.1, PDE1A, NR2F1-AS1, RNU6-917P, HSD17B3,
ID2, ANAPC4, MIA, NOL12, CIC, PHKB, SLC35F1, PSMF1, FLNA, COL19A1, ENSG00000233155, FOXQ1, FRS2, ZNF821, AZGP1, ENSG00000262304, RTL10, DDX31, LHX1-DT, COL20A1, STX2, SNORD57, ENSG00000232807, CGRRF1, TTLL2,
TRAPPC9, ANKRD20A8P, CEACAM1, PIEZO1, ENSG00000254799, WARS1, ASTN1, AEBP2, AMPD3, CDKN1A, PDK2, ZNF845, PSMD14, EIF5B, ENSG00000277324, NTAQ1, FAU, SPATA2L, RPS10-NUDT3, GMFB, YY1, MIR2276, TMEM78, HERC5, ADGRB1,
TRAF1, ACAP3, ENSG00000214222, RN7SL263P, GLMP, NAE1, AC007663.4, NUDT8, CASZ1, NAIF1, SNORD24, NEIL3, PPT2, ENSG00000265451, RPL35P5, STAT4, STARD7, SEMA5B, AC004839.2, RNA5S12, ENSG00000276722, LAT2, TNRC6C, ZNF552, FOXS1,
DHX29, SPG11, EHMT2, COA7, SOX5, PKNOX2-DT, IL1R1, ENSG00000280057, HCCS-DT, TRIM52, EHD4, SOX6, SIRT3, KBTBD6-DT, ACTG1, DCK, ENSG00000240970, LINC00954, ENSG00000196096, RASSF2, ENSG00000279322, TLE3, CHROMR, PPP1CA, ACSF3,
CALR3, HAUS4, PSMD7, GBX2, SEPTIN6, TLX1, ENSG00000236816, OAS3, AC012366.1, APRT, SRSF7, ARHGDIA, APAF1, CRK, CIBAR1, CCDC17, UBE2H, FAM151B-DT, ENSG00000218890, BMP1, ENSG00000242507, PAFAH1B2, GDAP1, ENSG00000235009, IGF2R,
TRIP6, VPS37A, SNX5, STAMBP, RPL23AP8, HNRNPLL, MAFK, ENSG00000267280, SNORA73A, MAIP1, SLC35A1, DNAJC3-DT, IFFO1, VWA1, OSBPL11, LINC00853, NCOA3, AADAT, DAB1, EFNA4-EFNA3, PDSS1, GFOD1, CACTIN, FAM78A, AC010198.1,
LIFR-AS1, LINC01410, CLDN3, ITGA11, RHBDD2, DUX4L16, INMT, PABPN1, ACSL6, FOXJ3, H2BC21, AKT1S1, UBXN6, KCNH3, ENSG00000215838, KLHDC3, ENSG00000251112, TSC2, SYVN1, ZNF687-AS1, C19orf12, ALYREF, CAPN2, NEMF, CCDC93,
PON3, NKX2-1, WDR62, SLC4A8-AS1, CNN3, DUS4L, GALT, MIR365BHG, RPS28, NEDD9, ENSG00000271040, DUSP14, CRLF1, SECTM1, ZNF345, SLC43A1, CALB2, TMEM200A, ENSG00000253563, GBA2, DLGAP3, SEMA6B, CCNA1, AC007686.3, TFAM,
DNAAF9, AC011498.3, MIR93, AC006538.1, AIF1L, Z93930.2, AC068987.2, ENSG00000278881, MPP3, CAV1, TLE2, SALL1, ENSG00000261437, LLPH-DT, ENSG00000225392, GABPB2, MARCHF6, TUBB, AKR1A1, PYGB, ARFGAP3, DLG4, RMP24, CYB561A3, MLXIPL,
ENSG00000279742, SERPINB6, PGD, ZNF527, DCAF17, KAT5, TPMT, RPTOR, ZNF827, MT1F, GPR108, TMEM18-DT, ZNF875, NOL7, ZFAND2B, IZUMO4, ENSG00000228835, AKIP1, FBXO2, SNORD25, GPALPP1, HDAC9, MEIKIN, TIGD5, ENSG00000271443,
ENSG00000264914, BCRP8, MPPE1, LAMTOR4, C1QBP, TM4SF19-AS1, CSTPP1, TIMCC, DNAH14, ENSG00000239614, LINC02688, FBXL8, TM9SF4, GNPTG, AC008991.1, DZANK1, FAM111A, GATD1-DT, HOXD4, ABLIM2, KRT18P39, TP53RK, SPAG9, SRSF4, MIR200C,
COL25A1-DT, ENSG00000280287, ENSG00000233656, NFS1, RINT1, AC098934.4, DCLRE1C, USP20, ENSG00000259251, IDH1-AS1, LEPR, C16orf54, SEC24A, SDC3, PRRG2, CEP170B, KCTD21, TTC38, LINC01275, FEN1, TF, MRPL42, SNHG11, ZBTB2, MVP,
ATXN1, QDPR, ENSG00000272931, SUGP2, MXD4, ENSG00000238123, MIX23, TMEM143, TRMT61A, S100A3, LLPH, ANKRD13B, ENSG00000279678, SLC22A17, COL4A3, AC068234.3, TBX4, GLIS2-AS1, GAD1, EPC1-AS1, STXBP6, ENSG00000260992, STX16-NPEPL1, ITFG2, ENSG00000269307,
RASA2, LARP1, FAM149B1, TMED8, PRPF19, NAAA, SREBF1, ZDHHC2, GSE1, XXYLT1-AS1, GNG5, ZNF582, ENSG00000259353, KANSL3, IGLV7-43, MRPL38, PPIL3, ZFAND2A-DT, USF1, ZNF260, CLINT1, ENSG00000197912, C10orf90, CABIN1, SEMA3D,
HIGD1A, TRIM39, CHCHD10, MIDEAS-AS1, NBPF1, PKN1, ZNF610, SLC12A5-AS1, MIR4429, SDCBP2, RUVBL1, MAGI1, NDUFAF8, ZFAND2A, GAS2L3, ENSG00000204003, CATSPER2P1, EPS8, NCBP1, CHRNE, NID1, ABCG1, ENSG00000265342, LOC127814295, ENSG00000279748,
TSPEAR-AS1, UQCRC1, CHPF, CYP26A1, PPP1R35-AS1, LCAT, SDHAF2, C2, DMGDH, NBN, VAPA, DHFR, MKKS, ENSG00000260572, CDC42EP1, MLXIP, POLE2, PTPN2, FZD6, PLXDC2, MIR3195, ENSG00000260093, FCHO1, LONP1, PODN,
PRDM10-DT, MRPS5, LINC01134, XIAP, H2AC11, TOR1AIP2, BCAS3, ZMYND19, ENSG00000223768, C8orf33, AQP6, DIDO1, TP53INP1, LHX5, AC010997.3, ZNF337, GPR20, NEURL3, GSDMB, TMEM167B, ERCC1, HOOK2, USHBP1, DDX47, DPP6,
HARBI1, PPP1R3D, SURF4, EIF4G2, BICRA, AC112176.1, PCDHB2, DDX59-AS1, TACC3, ENSG00000258941, AC034206.1, AC022201.2, AC099344.2, NTHL1, SLC18B1, BMF, LINC02766, LOC284798, GADD45A, SORT1, PANK2, SOX9-AS1, GAL3ST2, ZNF804B, SBNO2,
CBLC, SLC30A5, CIRBP, TMEM138, ZNF398, SNORD27, LOC105372430, RBBP8, ZNF419, ENO2, ENSG00000237499, ENSG00000258128, NEK9, PLAGL2, TENT4B, MIR3678, AC010976.1, SUGP1, NRXN3, ADAMTS17, CHST15, MC5R, AC078846.1, RAP2C-AS1, ZNF561-AS1,
ITGB8, TMEM130, TNIK, UGCG, ENSG00000233825, PITX1, AKIRIN2, MLLT6, APTR, ENSG00000269678, MFGE8, ENSG00000270761, ENSG00000254518, FGFR4, KCNB1, TMUB1, HS3ST3B1, CKAP2L, ORC4, NAXE, OTUD6B-AS1, LOC105369147, PHF2, NSD3, ENSG00000261886,
TADA2A, GGPS1, MAP4K1, SGCA, ANAPC2, BOLA1, ENSG00000248394, MIR1180, CC2D1B, SF3A2, CD46, ENSG00000238132, ZDHHC14, MIR3143, LHX6, SYNJ2, CCDC66, ENSG00000226419, CFAP210, ENSG00000253669, PLXNA4, ZCCHC4, CYCS, SIK2, AC106875.2,
BMI1, KLHDC9, MIR3153, AL135905.1, NARF, FNDC1-IT1, KIF3A, ENSG00000279048, PUDPP3, MIR4323, PWWP3A, C12orf57, TMEM126B, KIF14, CDC42BPA, CHMP1B, AC243654.1, SPSB1, RPA3, EFNA3, XRCC3, RNF19B, MFN2, MIR3187, KIF17,
ANG, AC104564.2, AL118558.3, LPCAT3, MRPS14, ABL1, ENSG00000215440, CEP43, TBC1D31, PSMD6, BDP1, MCTP2, SBDSP1, ENSG00000258957, TMEM216, LINC01564, NDUFAB1, HMGB1, LOC124907725, POGLUT3, TMEM87B, MIER3, ENSG00000227513, THUMPD1, TBKBP1,
AC067930.1, MBTPS1, ZNF436, VWA5B2, ARAP3, CRACDL, TIMMDC1, GTF2A1, ZNF384, PMS2, HCK, MT-TP, ZNF267, GAPVD1, TLE6, PDPR2P, ALPK3, PRR12, MIR31HG, GORAB-AS1, TCF4, ENSG00000283590, BTF3L4, EIF2B1, MIR3190,
ENSG00000226819, FIG4, ENSG00000224086, LOC124903257, IL1R2, TCEA1, PBRM1, PCSK9, CTDP1-DT, PBLD, AARS1, STIM2, AC120024.1, HLTF, ZNFX1, IDUA, HNRNPM, AP001267.1, FAM216A, LINC01143, AACS, RNF144A, ENSG00000213536, TMEM265, JMJD8,
PGM3, KAT7, PRR7, CREB1, TEX14, NHLRC3, LOC107984643, ACVR2B, CHD9, ENSG00000274269, AC002470.1, SMAD7, LRRC28, PMM1, INMT-MINDY4, PAPLN, ENSG00000278952, PRAME, MADCAM1, GEMIN8, ENSG00000236008, PHACTR4, AC134043.2, ENSG00000245904, DCAF13,
MTA3, ST3GAL1, EWSR1, ENSG00000267751, SELENOW, NSMF, ENSG00000274322, SNX30-DT, LOXHD1, ATP1A1, PPP2R3B, NDUFB3, NAF1, SLC23A3, MIR17HG, PCGF3, AL353708.3, VIM, HDAC4, TAPT1, GOLGA1, SH3PXD2B, ODAD3, STX18, CHD8,
SKP1, LOC105369728, ENSG00000141979, ENSG00000261067, LOC105372253, SNHG31, ENSG00000242337, C16orf95-DT, C16orf82, STON1, SCRN2, IRF2BP2, REX1BD, DTX4, CAP1, SPCS1, AMN, AC110769.2, AC010980.1, GGA1, PRMT3, HMGB2, ZNF569, LRRC8C-DT, ENSG00000203321,
EPM2AIP1, ENSG00000254678, ADAM11, ERGIC3, AC022007.1, OSGEPL1-AS1, FXYD3, CREB3L2, TEX261, IGF2BP2, ATPSCKMT, AC092119.3, ENSG00000263125, UBXN8, ENSG00000280161, RNU7-160P, NDRG2, ATP6V0E2-AS1, SLC44A3, ELP2, TOR4A, MTIF3, FITM2, GOLGA4-AS1, MYH9,
ENSG00000234816, PGRMC2, PDCD4, NR2F6, ENSG00000270411, IL20RA, STX11, LINC01852, AC005089.1, DYNC2I2, CFAP298, ZNF572, GPRC5B, CKAP5, ENSG00000251015, SLC40A1, HSPA2, WDR1, ZBTB11-AS1, TOE1, RNF19A, ENSG00000258186, HLA-DPB1, GPHA2, AKTIP,
STEAP3, ZSCAN31, KICS2, MTNAP1, SH3YL1, HIRA, ENSG00000250622, ENSG00000228015, TAX1BP1-AS1, YIPF7, PCBP3, NDUFS5, FBF1, DVL1, TMBIM6, ENSG00000218617, ALKBH8, ENSG00000255835, LACTB2, KDF1, CADM4, TET1, IMMP2L, ENSG00000260018, LFNG,
RNF213-AS1, PLCB2, CD276, S1PR4, RPL23AP6, SNORA10, STAT3, AC128687.2, AASDHPPT, C8G, AP001453.1, GNS, AC087623.2, SLC38A2, ENSG00000258881, ATG4B, GLCE, SMG1P5, NECTIN3, ENSG00000273171, ENSG00000266929, PRSS51, ENSG00000228265, ANKRD62P1, ARID5B,
NAGLU, LYPLAL1, NIPSNAP3B, CNBP, SNORD101, MARS1, TINCR, ENSG00000245526, ACP5, AL355490.2, LACTBL1, MYL3, ADAMTS7P1, ENSG00000186369, INTS6-AS1, BRMS1, PTP4A2, HCFC2, WWC1, CFAP90, CABLES1, CALM2, TDRD10, KCNK4, ERI1,
SPAG8, GNG3, SUSD2, ASGR2, NDUFA12, ENSG00000213539, CCN5, H1-4, ATP2A1-AS1, SMIM13, ZDBF2, ENSG00000260608, DYNC1LI1, ENSG00000278406, FBXO41, TAS1R1, ATCAY, LRRC8B, ENSG00000245958, ENSG00000233723, AL035461.2, IST1, ENSG00000243766, NTNG2, AC015909.3,
H3P13, SLC51A, GRPEL2, OSGEP, ENSG00000254481, IRF8, ENSG00000261514, ARHGAP45, KDM8, TEKT4P3, GUCY1A2, EMSY-DT, LGI4, ENSG00000224321, DPH1, SEC62, GLI3, DYRK2, ENSG00000206417, PTCD1, CSPG4P13, USP2, PSD4, ENSG00000254013, SLC6A20,
EDRF1, CTNS, ZBTB26, COCH, VCP, DOP1B, MMP24OS, ROPN1L, AC010319.3, ENSG00000258256, SNHG32, MUC6, EPHA3, EFTUD2, STX5, ZHX2, C2orf76, PDE2A, OGFOD3, DENR, SLC45A2, SOD2, SLC17A9, TMEM231, RIPOR3,
RPL6, SNORD58A, MOCS1, RNF145, EEF1A1, TNNC2, CCDC78, DYNLL2-DT, MIR3193, FBXO34-AS1, POLR3C, ITGA2B, TESC, KCNJ2-AS1, MORN2, GTPBP6, MAGOH, ENSG00000280129, ALG3, PREB, SEC13, AC006435.3, CACNA1F, NEK1, SSBP4,
PHAF1, NKTR, AOC3, NAGPA-AS1, VLDLR, TRAPPC6B, CNNM2, RN7SK, APC, NABP2, TRMT61B, MIR199A2, CD24, PLEKHG1, GTF2B, DHX34, ITPRIP, ABCF3, AC145423.3, B3GALT9, EPB41L3, ALG13, PPIE, KRT18P55, RNF146,
USP33, SUPT16H, SSRP1, AP003396.3, TMEM232, MINPP1, PFN4, ENSG00000235051, SMC3, HLX-AS1, MCU, ENSG00000267477, CYBC1, ENSG00000236017, DSC2, ENSG00000243479, ENSG00000267299, CCDC117, ENSG00000255400, SNORA31, RPS10, ARID2, PLCL1, SARAF, C9orf72,
CGGBP1, ENSG00000268784, PUDP, AC002310.2, FRG1BP, BCL6B, DUSP16, GNRH2, DENND6A-DT, PERP, RASGRP1, LENG9, LRRC8A, WDR12, AC104472.1, IGF2BP3, SPEF1, ENSG00000226330, MTHFS, HGH1, COG7, ENSG00000238168, IPO4, TMEM35B, OSTM1,
PDHX, LINC01703, PLIN3, ENSG00000276087, DENND4B, CBLN3, L3MBTL4, RBFOX3, ATP2A2, ENSG00000253582, NOL11, KMT2D, TRIP13, ENSG00000270504, ITFG2-AS1, LRRC75B, ENSG00000213297, TRAK2, ENSG00000238287, TUB, ALPL, MIR22HG, KLHL8, MIR4492, WDR87,
TSR1, MAHAC, SNORA80B, KRT10, PHACTR2, ENSG00000272297, ANO4, CACUL1, GTF2IP12, SMIM47, USP49, TRIP11, TNFRSF10C, RNU6-456P, TUSC2, ZNF777, GNB1L, TIPRL, BACE1, CIMAP1B, CDK18, ARL14EP, MAX, NDUFV2, ADAR,
AL365295.1, ZNF570, TBCC, MCCC1, SLC4A11, ZBTB44-DT, NHERF2, AL035045.1, NOD2, LETMD1, RBM7, ALDH1A3, CCDC12, AP000553.3, MEG3, ENSG00000235554, AC009163.7, ZNF761, DYNC1H1, GOLGB1, CYB5R3, LMO3, IGFALS, ENSG00000224637, MTRR,
ENSG00000266953, TPD52L2, ALG10B, ADGRG3, CDC42EP2, SIGIRR, TMF1, MTMR12, ENSG00000275942, PLEKHG2, ENSG00000225510, CDH16, CNKSR3, NBEAL1, TBP, KCTD11, CANT1, HACD2, SMARCA4, ESAM, NPTN, KHDC1, SOX3, AL121944.1, POLR3G,
PARVA, CUEDC2, HNRNPUL1, STX1B, RPS19P1, ACSM5, ENSG00000253875, GSKIP, SP100, C5orf63, WDR74, SLC16A5, SLC33A1, CDC42SE1, SETD1B, ERN1, TMEM167A, RCOR3, SPPL2B, RIF1, ING5, C19orf38, BCL6, ZFP28-DT, SLIRP,
PMEPA1, GGTA1, ENSG00000196826, SMC6, NEDD4L, GLUD1P2, PHC2, NOS3, RN7SL832P, TEKT2, MMP21, RAB43, CYP1A1, ENSG00000213279, SMG1P3, RTN4, Z69706.1, GTF2A1-AS1, ZNF271P, COMMD3-BMI1, RPRD2, BBS10, ENSG00000225302, REEP2, MCCC2,
CCDC177, SNAI2, ENOSF1, MED10, POLN, TPTE, CLUL1, PLPP4, DLG1, ITGB5, KCTD5, SMIM15P2, H2AC16, ENSG00000254054, LINC01273, ANKRD63, C6orf132, BTG2, CRHR1, TACO1, FXYD1, ENSG00000272692, RNF138, STX1A, TRCR1,
HSD11B2, WAS, EDN3, ANXA2, BTBD16, CDKN2A, ARF4, STK10, LINC03048, PPM1N, NOTCH1, SIAE, CD101-AS1, AGPS-DT, AL139287.1, NIPSNAP2, EIF2AK2, LINC01116, CHAC1, TBX2, ZCWPW2, DCAF11, LHB, MYO6, ROR2,
CHFR, MALAT1, PCNT, ZNF211, SLC6A11, DHX8, THBD, E4F1, CAMK2D, PHF11, AC127496.4, NCS1, MPHOSPH9, ILKAP, PRLR, OXR1, RGS11, EGR3, SLC25A21, SUGT1-DT, RPUSD3, SUGT1P1, ZNF184, EEPD1, DAG1,
SMAGP, TYW3, ENSG00000213999, PLEKHB1, KCTD15, MATN1-AS1, SAP30L-AS1, ENSG00000245768, BLNK, LOC124900521, ENSG00000280367, TYK2, ADAM10, C3orf38, RNU6-1234P, DYNLRB2, BCORL1, AC005342.1, ENSG00000280331, SLC2A4, AC106028.4, SPEG, STX16, ACOT7, LINC03042,
SLC26A6, RBP4, KCNQ1OT1, ZBTB4, CUEDC1, CCR6, ENSG00000230530, UQCC4, UQCR10, SMIM15, RBM48, ENSG00000229539, NBR2, ENSG00000240429, TJP3, ADK, ZNRF3, CCS, PYY, CCDC86, LINC00254, ALAD, CEP78, MIR4522, AGMAT,
SRC, JAG2, AL158211.3, VPS13B-DT, SSTR3, LINC01902, SH3GL1, RNASEH1P2, ENSG00000259709, PUS10, FASTKD2, AC009133.2, CFAP52, ACBD5, ENSG00000281548, SEMA7A, ENSG00000270673, C16orf95, GLUD1P3, CIAO3, SLCO4A1-AS1, PITPNA, RASGRP4, THAP7, IMPDH1,
FLYWCH1, MIR4519, PRC1-AS1, DIPK1A, CELF1, KRTAP2-5P, LSR, RPS25, UFL1, SMIM12, KDM5C, ENSG00000229498, ATXN2L, AC010632.1, PROM1, C17orf100, ERMARD, AC110285.6, ABT1, DCAKD, FAM228A, UCP2, ANKDD1B, GMEB2, ENSG00000248121,
ERC1, RNF10, ENSG00000124593, RABGGTA, CBR1, CATSPERD, ANAPC11, ZNF839, ENSG00000235042, HNRNPR, SLC27A3, GPR107, VPS35, CHMP1A, PCGF3-AS1, MED13L, PCK1, LRRC24, SMARCA1, AC112907.3, AP5Z1, ALOX5, TLE1-DT, OXTR, AC023509.3,
FBXL5, UBE2E2-DT, PRXL2B, ZDHHC17, CACHD1, MICU2, SEMA4A, ABCD4, ENSG00000246889, SAA3P, TRIP10, EPHB1, RBP5, TWSG1-DT, ENSG00000282907, GRM8, ELL3, VPS9D1, TXNDC16, C3orf49, QARS1, RXRA, SLC75A1, ATRAID, SLC35A2,
WDR41, CA5A, TBC1D8, ETV4, WDR89, UQCRH, ZDHHC5, MCM7, TLN2, ENSG00000259161, EIF2S3B, ITM2C, PTBP1, FIGLA, DNAJC27-AS1, UBE2A, PLEKHB2, ZNF644, PLXDC1, CORO6, ATOSB, UBE3A, SLC12A8, MIR6728, PRDM6-AS1,
GMPPB, AFF4, PTPMT1, PDE4C, PHF12, ZMYM4, KATNB1, VCPKMT, INPP5F, EFHB, ENSG00000215156, KDM6B, SNAPC4, MON1B, CPNE5, USP40, HS1BP3-IT1, ANGPTL4, API5, UHMK1, HACL1, UPP2, NT5C, HAS2, RPAP2,
CCDC92, SNORD35A, LGALSL, CCP110, MTG1, DGKI, FUCA2, ZNF627, CC2D2B, ATP6V0E2, MAP3K10, CCDC121, B4GALT1-AS1, RPL38, IFI30, ENSG00000234494, FKBP9, FLNB-AS1, HOXA7, ENSG00000231170, LINC01779, NTRK1, SLC22A7, SLC26A11, TMEM253,
VAV2, NEPRO-AS1, SNX21, AC004080.4, IKBKG, ENSG00000246575, DHRS4, ENSG00000232104, MCFD2, ENSG00000255073, STK31, HCG25, IGBP1, NR2C2, KDM2B, ARNT, ST8SIA2, AC022784.3, LIG3, CFAP44, TPCN1, QRICH2, UTP4, WDR36, LARP4B-DT,
GATAD2B, TEX9, DCXR-DT, CIZ1, CLASP1, RTRAF, ENSG00000257800, SNHG20, DVL3, LEMD1, TGIF2, LINC02453, TRMU, N4BP2, AC068205.2, WAPL-DT, ACOX3, H2AC20, SAMD13, MGME1, PSMB10, PRR5-ARHGAP8, SLC22A11, RAB2B, RAB21,
ROMO1, IPO11, TMEM14B, AP2M1, EXOSC9, ENSG00000242411, SRRD, MT-RNR1, NDUFS7, SLC38A6, ASGR1, BAD, CCDC163, MRPL21, OLA1, BTBD2, SCUBE3, ENSG00000235594, R3HDM4, KCMF1, PTMS, RAB10, WASHC2A, ITGB2-AS1, ZNF460-AS1,
HMGB3P22, FAM86B1, ENSG00000269749, CELF4, OBSCN, DEPDC1, ITSN2, PNPLA7, UBL7, MAOB, STX5-DT, RAI14, AC007029.1, MYO1B, STT3B, LINC03040, FAM217A, PELP1, GREM1-AS1, RORA-AS1, AC124276.1, EEF2, CMC1, CD9, ENSG00000234636,
AC016722.1, AURKB, KCTD20, CHMP4A, AKR1B1, ENSG00000216966, MPDU1-AS1, LOC124903372, RPLP1, ARMC7, PLEKHA4, AL354836.1, HMGXB3, STEAP1, MT2A, ENSG00000214559, ENSG00000257830, LOC124909425, SMAD1, AC134407.1, AC104985.2, TNS3, POP7, MBOAT1, RNU6-851P,
RAD51AP2, STAM2, SQSTM1, GSN, PDCD11, HGFAC, DERL1, MIR378A, CDH13-AS2, GLOD5, ARHGAP22, ZNF674, RHPN1-AS1, TFB2M, LCOR, AXIN2, ENSG00000223813, BPNT2, AL132655.3, ENSG00000271918, FANCA, THOC6, DBI, GNAS, TRIO,
ENSG00000224834, KCTD17, SOWAHD, RUNX2, ZNF467, FAM114A2, AP001269.4, RN7SL32P, GRM4, ENSG00000270532, AC005332.1, CROCC, CRYL1, OGDHL, UGDH-AS1, NRSN2, SYT7, ZHX3, CKAP4, SH2D3C, ENSG00000229582, AC010542.4, AL157904.1, SNORA57, DFFA,
TRIM54, ENSG00000235415, APBB2, SRRM2-AS1, PQBP1, SSH2, NRXN2, ENSG00000260882, AURKAIP1, LINC00471, ENSG00000230021, INCA1, SNHG12, MAP3K3, DNAJB5-DT, NAGPA, LOC100505942, DERA, HMGCS1, SOS1, ENSG00000228288, ADCY6-DT, ZDHHC23, MT1JP, ALDH16A1,
C1orf159, AL160291.1, MTRES1, PTPN9, LOC124904813, TNFRSF21, INSR, ENSG00000235010, ENSG00000234695, ENSG00000257319, GPR19, SLCO5A1, CYP26B1, PRKCZ, SMIM29, ARL6IP1, CEMP1, NUP160, FZD1, NPPC, C17orf113, ARID3A, GINS4, ZC3H10, MMP17,
TAP2, ZNF605, SLC38A1, ENSG00000216687, PEPD, CLK4, NAA16, LARP7, PXDN, GHRLOS, AIMP2, SPINT2, AP002761.2, ENSG00000245468, RGS9, BFSP1, PBX1, COPS9, ZNF592, CST9, CDC34, POGLUT1, AC083880.1, CEP104, MSANTD2,
ENSG00000276784, ATL1, ENSG00000229590, ENSG00000258591, ENSG00000232098, LOC105370532, POLG, CKS2, NDUFB1, ANKLE2, PHIP, DNAH17, ZBTB9, MIR10B, EHMT1, SPRYD4, HARS2, PFKP, ETNK1-DT, SPESP1, MOCOS, SEMA6C, SNORD86, CTCF, MCUB,
LAD1, YTHDF2, ZC3H7B, LOC105371762, HECTD1, COQ7-DT, ABCB6, MON1A, PDE7A, LINC02212, KDM7A-DT, ENSG00000279767, TARS1, RNU6-1236P, ARMC9, AL109614.1, ENSG00000270842, GSTK1, SLC25A6, SENP8, MAPDA, POFUT1, AC093249.2, COX20, AP1G1,
MIR3065, RAB11FIP3, CCDC68, ENSG00000231292, LTN1, SEMA3B, SSTR2, CEPT1, SH2D6, IP6K2, IDI1, CDC42EP4, AC116025.2, MTCO1P3, SRRM2, PRDM11, NLGN3, YKT6, PITPNM1, PRRT1, ENSG00000258011, ZNF549, TFAP2A, RAP2C, SIKE1,
MAN1C1, SUCLA2, NDEL1, CAMK2B, HEY2, LINC02709, RASAL1, NEAT1, MEAK7, USP38, AL592424.1, KIAA1191, DENND2A, ENSG00000281162, TNFRSF10A-DT, SAT1, ENSG00000255093, EPG5, TDG, SNX15, CTSV, RPL7P11, NEK4P2, AGER, TUBA1B,
SMTN, C17orf107, MYSM1, IKZF5, ENSG00000278973, C16orf86, MIR1302-3, SLCO3A1, DPH6, TCEA2, SNHG5, CNTNAP2, THTPA, KLHL21, AC089999.2, PTPRK, CYP1B1-AS1, KCNJ2, KIF6, RAP1B, ANKRD17-DT, ENSG00000262583, LZTR1, SSR4P1, GP6
